# Brain_Godard03_34genes

Organism: Homo sapiens
Source: GeneSigDB
Tissue: Brain
Study organism: Human
Platform: Clontech_Atlas_13K
Source paper: PMID 14583454, TableS21

SuppTable 2. Most prominent differentially expressed genes as compared to normal brain *Mean ratio R  calculated for all experiments used for CTWC (36)  GBM  LGA  and 3 cell lines; filtered for R>2 or R<0.5 ; see Methods section for definition of R **Frequency  the number of tumors in the group in which the ratio R is effectively >2 or <0.5

Genes (34):
- VEGFA (vascular endothelial growth factor A)
- CDH5 (cadherin 5)
- SEPTIN2 (septin 2)
- CHI3L2 (chitinase 3 like 2)
- GUK1 (guanylate kinase 1)
- SPARC (secreted protein acidic and cysteine rich)
- CDK4 (cyclin dependent kinase 4)
- DUSP8 (dual specificity phosphatase 8)
- FN1 (fibronectin 1)
- TYRO3 (TYRO3 protein tyrosine kinase)
- CTNND2 (catenin delta 2)
- CDK6 (cyclin dependent kinase 6)
- ADCYAP1R1 (ADCYAP receptor type I)
- TNC (tenascin C)
- ITGB8 (integrin subunit beta 8)
- PTN (pleiotrophin)
- HLA-DRA (major histocompatibility complex, class II, DR alpha)
- PDGFRA (platelet derived growth factor receptor alpha)
- EGFR (epidermal growth factor receptor)
- PLXNA3 (plexin A3)
- VIM (vimentin)
- LRP1 (LDL receptor related protein 1)
- RAP1A (RAP1A, member of RAS oncogene family)
- ARHGDIB (Rho GDP dissociation inhibitor beta)
- NTF3 (neurotrophin 3)
- HLA-G (major histocompatibility complex, class I, G)
- TIMP3 (TIMP metallopeptidase inhibitor 3)
- EEF1A1 (eukaryotic translation elongation factor 1 alpha 1)
- CD9 (CD9 molecule)
- NME1 (NME/NM23 nucleoside diphosphate kinase 1)
- CALM1 (calmodulin 1)
- LRPAP1 (LDL receptor related protein associated protein 1)
- CDKN2D (cyclin dependent kinase inhibitor 2D)
- MAPK10 (mitogen-activated protein kinase 10)
